Organism: Homo sapiens
Source: Enrichr library PanglaoDB Augmented 2021
Set type: marker genes of a cell type
Resource: https://panglaodb.se/

Genes (130):
VSTM2A, CNTN2, GFAP, KCNJ9, ACTL6B, TCEAL6, SPHKAP, RIT2, KCNN4, GAP43, CD3E, PAK5, EMX1, NRXN1, HTR5A, GABRG2, CALB1, TMEM151B, SNAP91, KCNC2, STMN2, FAIM2, GRIA4, GRIA1, MMD2,
SLC32A1, SLC6A1, SATB2, AMER2, GRIN2A, ST8SIA3, OXTR, SRRM4, SYT4, CA10, TTBK1, SORCS3, NEUROD6, KCND2, GRIA3, SLITRK1, OPCML, SYNPR, CDH22, ASIC2, SPINK8, GRIA2, SCRT1, PSD2, VSTM2B,
PHF24, KCNC1, NXPH1, CDH20, POU3F1, KCNQ2, GRIN2D, OLFM3, DLG4, STX1B, TAGLN3, GRM3, CALY, CTNNA2, NR4A2, ADCY8, TMEM196, YWHAZ, SEZ6L, TBR1, NGB, DAB1, NRGN, GRM1, CCK,
CADM2, LRRTM1, ADCYAP1R1, CPLX2, GRIN2B, PTPN5, PDE2A, TCEAL2, KCNQ3, ADGRA1, GRM5, SLC8A2, SYN1, BRINP2, SLC17A6, AGER, ATP2B3, CELF4, HPCA, PCP4, FEZF2, RAB3C, CACNG3, KCNB2, NCAN,
ELAVL3, GABRG1, KCNA1, TCEAL5, GAD2, RTN4, MAP2, ELAVL4, CACNA1B, CELF3, LRRTM3, CCM2, STMN4, BRINP1, SNCB, KCNB1, SNAP25, LY6H, KCND3, CAMK2A, ASTN1, ADRB2, CLVS2, SHISA7, C11orf87,
ADGRB3, LRRC3B, GABRA1, IGSF21, RBFOX1

Gene set: Pyramidal Cells
